GO term: positive regulation of dendritic cell cytokine production
Species: Macaca mulatta
Database: Gene Ontology annotations
Description: Any process that activates or increases the frequency, rate, or extent of dendritic cell cytokine production.
Identifier: GO:0002732
Synonyms: up regulation of dendritic cell cytokine production; up-regulation of dendritic cell cytokine production; upregulation of dendritic cell cytokine production
Parent terms: is a positive regulation of leukocyte mediated immunity; is a positive regulation of cytokine production involved in immune response; is a regulation of dendritic cell cytokine production
Regulates: positively regulates dendritic cell cytokine production
Child terms with annotated genes: positive regulation of myeloid dendritic cell cytokine production (4)
Aspect: biological process
Evidence codes: IEA electronic annotation

Genes annotated directly (3):
- KIT (KIT proto-oncogene, receptor tyrosine kinase): involved in, IEA
- PLCG2 (phospholipase C gamma 2): involved in, IEA
- SCIMP (SLP adaptor and CSK interacting membrane protein): involved in, IEA

Further genes annotated to more specific terms (4):
- DDX1 (DEAD-box helicase 1)
- DHX36 (DEAH-box helicase 36)
- DDX21 (DExD-box helicase 21)
- TICAM1 (TIR domain containing adaptor molecule 1)
